Organism: Homo sapiens
Source: Enrichr library GO Biological Process 2026
Set type: genes annotated to a Gene Ontology biological process
Resource: http://www.geneontology.org/

Genes (34):
ZNF385A, ATP6AP1, ABCB10, HBB, GP9, FOXP1, LYAR, HBA1, HBE1, HBG2, EVI2B, FLNA, HBG1, GP5, TLR2, MED1, GP1BB, DMTN, SH2B3, NCKAP1L, HBM, THPO, MYB, HBD, GP1BA,
HBQ1, KIT, HBZ, APP, ANXA2, NRROS, GATA1, CEBPB, MPIG6B

Gene list: Myeloid Cell Development (GO:0061515)
